Gene set: PMC6584407 F7
Species: Homo sapiens
Database: Enrichr library PFOCR Pathways 2023
Study: PMC6584407
Set type: genes read from a pathway figure of a published paper
Resource: https://pfocr.wikipathways.org/

Genes (9):
- RAD51 (RAD51 recombinase)
- ATM (ATM serine/threonine kinase)
- CDC25C (cell division cycle 25C)
- MRE11 (MRE11 double strand break repair nuclease)
- BLM (BLM RecQ like helicase)
- RAD50 (RAD50 double strand break repair protein)
- CDK1 (cyclin dependent kinase 1)
- MUS81 (MUS81 structure-specific endonuclease subunit)
- ATR (ATR checkpoint kinase)
